# Abnormal sex determination

Organism: Homo sapiens
Source: Human Phenotype Ontology gene annotations

Anomaly of primary or secondary sexual development or characteristics.

Genes with this phenotype in their diseases (14):
- CYB5A (cytochrome b5 type A): 46,XY difference of sex development due to isolated 17,20-lyase deficiency (ORPHA:90796, occasional)
- CYP17A1 (cytochrome P450 family 17 subfamily A member 1): 46,XY difference of sex development due to isolated 17,20-lyase deficiency (ORPHA:90796, occasional)
- MAP3K1 (mitogen-activated protein kinase kinase kinase 1): 46,XY partial gonadal dysgenesis (ORPHA:251510, very frequent)
- CYP11A1 (cytochrome P450 family 11 subfamily A member 1): Inherited isolated adrenal insufficiency due to partial CYP11A1 deficiency (ORPHA:289548, very frequent); 46,XY difference of sex development-adrenal insufficiency due to CYP11A1 deficiency (ORPHA:168558, very frequent)
- NR5A1 (nuclear receptor subfamily 5 group A member 1): 46,XY partial gonadal dysgenesis (ORPHA:251510, very frequent)
- SRY (sex determining region Y): 46,XY partial gonadal dysgenesis (ORPHA:251510, very frequent)
- VAMP7 (vesicle associated membrane protein 7): 46,XY partial gonadal dysgenesis (ORPHA:251510, very frequent)
- ZFPM2 (zinc finger protein, FOG family member 2): 46,XY partial gonadal dysgenesis (ORPHA:251510, very frequent)
- DHX37 (DEAH-box helicase 37): 46,XY partial gonadal dysgenesis (ORPHA:251510, very frequent)
- GATA4 (GATA binding protein 4): 46,XY partial gonadal dysgenesis (ORPHA:251510, very frequent)
- WT1 (WT1 transcription factor): 46,XY partial gonadal dysgenesis (ORPHA:251510, very frequent)
- WWOX (WW domain containing oxidoreductase): 46,XY partial gonadal dysgenesis (ORPHA:251510, very frequent)
- NR0B1 (nuclear receptor subfamily 0 group B member 1): 46,XY partial gonadal dysgenesis (ORPHA:251510, very frequent)
- SOX9 (SRY-box transcription factor 9): 46,XY partial gonadal dysgenesis (ORPHA:251510, very frequent)

Further genes annotated to more specific terms (7):
- WNT4 (Wnt family member 4)
- AKR1C2 (aldo-keto reductase family 1 member C2)
- DHH (desert hedgehog signaling molecule)
- CBX2 (chromobox 2)
- CILK1 (ciliogenesis associated kinase 1)
- AKR1C4 (aldo-keto reductase family 1 member C4)
- RSPO1 (R-spondin 1)

Identifier: HP:0012244
Parent terms: is a Abnormal reproductive system morphology
Child terms with annotated genes: Sex reversal (14)
